Organism: Saccharomyces cerevisiae S288C
Source: Gene Ontology annotations
Aspect: biological process
Evidence codes: IBA biological aspect of ancestor; IEA electronic annotation; IEP expression pattern; IMP mutant phenotype; RCA reviewed computational analysis

Genes annotated directly (17):
- PCK1 (phosphoenolpyruvate carboxykinase PCK1): involved in, IEP PMID:2689220; IEA; IBA; RCA
- PGI1 (glucose-6-phosphate isomerase): involved in, IMP PMID:3020369; IEA; IBA; RCA
- MDH2 (malate dehydrogenase MDH2): involved in, IMP PMID:12730240; RCA
- PYC2 (pyruvate carboxylase 2): involved in, IMP PMID:8185321; IEA; IBA; RCA
- PGK1 (phosphoglycerate kinase): involved in, IMP PMID:400791; IBA; RCA
- GPM1 (phosphoglycerate mutase GPM1): involved in, IMP PMID:3033435; RCA
- FBA1 (fructose-bisphosphate aldolase FBA1): involved in, IMP PMID:6384192; IBA; RCA
- TPI1 (triose-phosphate isomerase TPI1): involved in, IBA; IEA
- TDH3 (glyceraldehyde-3-phosphate dehydrogenase (phosphorylating) TDH3): involved in, IEP PMID:3905788; IEA; RCA
- PYC1 (pyruvate carboxylase 1): involved in, IMP PMID:8185321; IEA; IBA; RCA
- ENO2 (phosphopyruvate hydratase ENO2): involved in, RCA
- MAE1 (malate dehydrogenase (oxaloacetate-decarboxylating)): involved in, RCA
- ENO1 (phosphopyruvate hydratase ENO1): involved in, RCA
- TDH1 (glyceraldehyde-3-phosphate dehydrogenase (phosphorylating) TDH1): involved in, IEP PMID:3905788; IEA; RCA
- FBP1 (fructose 1,6-bisphosphate 1-phosphatase): involved in, IMP PMID:6321183; IBA; IEA; RCA
- TDH2 (glyceraldehyde-3-phosphate dehydrogenase (phosphorylating) TDH2): involved in, IEP PMID:3905788; IEA; RCA
- SDL1 (pseudo): involved in, IEA

GO term: gluconeogenesis
The formation of glucose from noncarbohydrate precursors, such as pyruvate, amino acids and glycerol.
Identifier: GO:0006094
Synonyms: glucose biosynthesis; glucose biosynthetic process
Parent terms: is a glucose metabolic process; is a hexose biosynthetic process
